# VWF

Organism: Homo sapiens
Source: Harmonizome dataset Pathway Commons Protein-Protein Interactions
Set type: interacting protein
Association: protein-protein associations from low-throughput or high-throughput protein-protein interaction data
Measurement: association by data aggregation

von Willebrand factor. The glycoprotein encoded by this gene functions as both an antihemophilic factor carrier and a platelet-vessel wall mediator in the blood coagulation system. It is crucial to the hemostasis process. Mutations in this gene or deficiencies in this protein result in von Willebrand's disease. An unprocessed pseudogene has been found on chromosome 22. [provided by RefSeq, Jul 2008] (NCBI Entrez Gene Database, 7450)

Genes (41):
PRKCZ, SERPINE2, COL1A1, PROC, HSPA5, HSP90B1, CFH, HRG, ZNF512B, PTPN1, GP9, CACNA1A, PDIA4, SERPIND1, RAC1, SERPINA1, TNFRSF11B, C3, OPTN, SYK, PTK2, MAP3K3, SERPINA5, SERPINC1, SOCS4,
ITGA2B, COL1A2, GP1BB, F2, UBC, AMBP, ATXN7, ADAMTS13, ITGAV, ALB, CALR, FURIN, F8, ITGB3, APOA1, GP1BA

Link: http://www.ncbi.nlm.nih.gov/gene/7450
